Gene list: MP_ABNORMAL_SOMITE_DEVELOPMENT
Species: Mus musculus
Database: MSigDB 2026.2.Mm, Mammalian Phenotype Ontology
Description: any anomaly in the formation of mesodermal clusters that are arranged segmentally along the anterior posterior axis of an embryo; somites are transient structures - balls or blocks of paraxial mesoderm cells with an epithelial outer layer and a mesenchymal cell core - that emerge sequentially through a mesenchymal-to-epithelial transition (MET) from the morphologically unpatterned presomitic mesoderm; they give rise to the metameric anatomy of the vertebral column itself, and the associated skin, muscle and tendons
Exact source: MP:0001688

Members (217):
Adam10, Afdn, Aifm1, Akap17b, Aldh1a2, Alg10, Amn, Ankmy2, Aph1a, Arpc5, Atp1b1, Atp1b3, Bcas3, Bcor, Brca1, Cdh2, Cdh5, Cfl1, Chmp5, Chrd, Crb2, Cripto, Ctbp2, Cubn, Cyfip1,
Cyp26a1, Dact1, Daxx, Dctn1, Dda1, Ddx11, Det1, Dhx30, Disp1, Dll1, Dll3, Dmrt2, Dnmt1, Dph1, Dvl2, Dzip1, Efnb2, Ehmt1, Elof1, Emsy, Eng, Enpp2, Ep300, Epb41l5, Ephb4,
F5, Fbxw7, Fgf3, Fgf8, Fgfr1, Flnc, Fn1, Folr1, Foxa2, Foxc2, Foxf1, Foxh1, Foxo1, Furin, G6pdx, Gcsh, Glmn, Gm42742, Gt(ROSA)26Sor, Hacd2, Hand1, Hand2, Has2, Hes7, Hgs,
Hif1a, Hira, Hsd17b12, Hus1, Huwe1, Ift140, Isyna1, Itga5, Itgb1, Kat2a, Kat7, Kdm2b, Kdm6a, Kif3a, Kmt2b, Krit1, Ldb1, Lefty2, Lemd2, Lfng, Lipt2, Lmo2, Lrp6, Map4k4, Mdm4,
Mecom, Med12, Mef2c, Mesp1, Mesp2, Mgat1, Mib1, Mixl1, Msgn1, Mthfd1, Myf5, Myf6, Nckap1, Ncstn, Nkx2-5, Nodal, Nog, Notch1, Noto, Nr2f2, Nr6a1, Nrarp, Nup133, Opa1, Otx2,
Pabir1, Pak2, Palb2, Pax3, Paxip1, Pbx1, Pdgfra, Pdhb, Pdpk1, Pgp, Pigq, Pik3ca, Pkn2, Plk4, Plpp3, Pofut1, Poglut1, Prkar1a, Prkci, Psen1, Pten, Ptk2, Ptk7, Ptpn11, Ptpn12,
Pxn, Qki, Rac1, Rad17, Rad9a, Rad9b, Raf1, Rasa1, Rbl2, Rbm3, Rdh10, Rere, Rest, Rev3l, Ripply2, Rnaseh2b, Ror2, Rpl10a, Rrn3, Rttn, Rybp, Sass6, Scx, Sema3e, Serpinh1,
Setd5, Sfr1, Shh, Slc30a9, Slc34a2, Ssbp3, Stk11, Strap, Sufu, Sumo2, Supt20, T, Tacc3, Tal1, Tbx18, Tbx20, Tbx6, Tcf15, Tcf7l1, Tecr, Tenm4, Tfam, Tgds, Tmed2, Tmem70,
Ttn, Txnrd1, Vangl2, Vcan, Vcl, Vps26a, Vrtn, Wasf2, Wdr19, Wdr35, Wnt3a, Wnt5a, Zeb2, Zfp568, Zfp710, Zic3, Zmym2
